Organism: Bos taurus
Source: Gene Ontology annotations
Aspect: cellular component
Evidence codes: IEA electronic annotation

Genes annotated directly (3):
- ATP2A2 (ATPase sarcoplasmic/endoplasmic reticulum Ca2+ transporting 2): located in, IEA
- NPHP4 (nephrocystin 4): located in, IEA
- DIAPH3 (diaphanous related formin 3): is active in, IEA

Further genes annotated to more specific terms (7):
ATP2B2, BSN, CPLX3, CTBP2, DAG1, MYO6, PACSIN1

GO term: ribbon synapse
Type of synapse characterized by an electron-dense ribbon, lamella (bar) or spherical body in the presynaptic process cytoplasm.
Identifier: GO:0097470
Synonyms: synapsis fasciolaris
Parent terms: is a synapse
Child terms with annotated genes: cochlear hair cell ribbon synapse (2); photoreceptor ribbon synapse (5)
